Organism: Homo sapiens
Source: miEAA, GO Annotations indirect mature

microRNAs (200):
hsa-miR-484, hsa-miR-4664-5p, hsa-miR-1229-3p, hsa-miR-3178, hsa-miR-3928-5p, hsa-miR-92a-3p, hsa-miR-367-3p, hsa-miR-4286, hsa-miR-329-3p, hsa-miR-4475, hsa-miR-6878-5p, hsa-miR-7109-5p, hsa-miR-20b-5p, hsa-miR-520d-3p, hsa-miR-6798-5p, hsa-miR-603, hsa-miR-124-3p, hsa-miR-557, hsa-miR-4529-5p, hsa-miR-4481, hsa-miR-4731-5p, hsa-miR-7843-5p, hsa-miR-3173-3p, hsa-miR-1296-3p, hsa-miR-302e,
hsa-miR-93-5p, hsa-miR-4662b, hsa-miR-6842-3p, hsa-miR-512-3p, hsa-miR-519c-3p, hsa-miR-6132, hsa-miR-4483, hsa-miR-6742-5p, hsa-miR-3652, hsa-miR-1293, hsa-miR-3202, hsa-miR-7977, hsa-miR-570-5p, hsa-miR-362-3p, hsa-miR-150-5p, hsa-miR-939-5p, hsa-miR-4672, hsa-miR-4747-5p, hsa-miR-342-3p, hsa-miR-1-3p, hsa-miR-3680-3p, hsa-miR-7-5p, hsa-miR-4486, hsa-miR-1197, hsa-miR-342-5p,
hsa-miR-6735-5p, hsa-miR-4720-3p, hsa-miR-3175, hsa-miR-7155-5p, hsa-miR-4525, hsa-miR-6887-5p, hsa-miR-3941, hsa-miR-4651, hsa-miR-3117-3p, hsa-miR-6836-5p, hsa-miR-6780b-5p, hsa-miR-526b-3p, hsa-miR-4647, hsa-miR-6885-5p, hsa-miR-6795-5p, hsa-miR-4726-5p, hsa-miR-140-3p, hsa-miR-4796-3p, hsa-miR-4640-5p, hsa-miR-6783-5p, hsa-miR-17-5p, hsa-miR-32-5p, hsa-miR-6508-3p, hsa-miR-491-5p, hsa-miR-106a-5p,
hsa-miR-760, hsa-miR-6756-5p, hsa-miR-302a-3p, hsa-miR-519d-3p, hsa-miR-5698, hsa-miR-136-3p, hsa-miR-373-3p, hsa-miR-191-5p, hsa-miR-1233-5p, hsa-miR-302c-3p, hsa-miR-4436b-3p, hsa-miR-4632-5p, hsa-miR-520b-3p, hsa-miR-4430, hsa-miR-4508, hsa-miR-6081, hsa-miR-1343-5p, hsa-miR-548ba, hsa-miR-6748-5p, hsa-miR-21-5p, hsa-miR-6855-5p, hsa-miR-193b-5p, hsa-miR-6819-5p, hsa-miR-6747-5p, hsa-miR-4426,
hsa-miR-520a-3p, hsa-miR-4804-3p, hsa-miR-26a-5p, hsa-miR-302b-3p, hsa-miR-520c-3p, hsa-miR-3657, hsa-miR-5590-3p, hsa-miR-6812-5p, hsa-miR-6876-5p, hsa-miR-4428, hsa-miR-6760-3p, hsa-miR-5196-5p, hsa-miR-4665-5p, hsa-miR-647, hsa-miR-4755-3p, hsa-miR-92a-2-5p, hsa-miR-6511a-5p, hsa-miR-3150a-3p, hsa-miR-520g-3p, hsa-miR-507, hsa-miR-4795-5p, hsa-miR-6124, hsa-miR-18a-3p, hsa-miR-6879-5p, hsa-miR-520e-3p,
hsa-miR-6809-5p, hsa-miR-30d-5p, hsa-miR-4271, hsa-miR-7845-5p, hsa-miR-216b-3p, hsa-miR-328-5p, hsa-miR-6737-5p, hsa-miR-6785-3p, hsa-miR-8064, hsa-miR-589-3p, hsa-miR-5692a, hsa-miR-20a-5p, hsa-miR-92b-3p, hsa-miR-106b-5p, hsa-miR-5010-5p, hsa-miR-6891-5p, hsa-miR-6766-5p, hsa-miR-363-3p, hsa-miR-548ai, hsa-miR-7111-5p, hsa-miR-519a-3p, hsa-miR-363-5p, hsa-miR-4505, hsa-miR-24-3p, hsa-miR-5589-3p,
hsa-miR-6871-5p, hsa-miR-3170, hsa-miR-519b-3p, hsa-miR-4284, hsa-miR-7151-3p, hsa-miR-5787, hsa-miR-4745-5p, hsa-miR-4533, hsa-miR-4725-3p, hsa-miR-4723-5p, hsa-miR-5589-5p, hsa-miR-328-3p, hsa-miR-4476, hsa-miR-3187-3p, hsa-miR-6796-3p, hsa-miR-6770-5p, hsa-miR-383-3p, hsa-miR-4438, hsa-miR-548ag, hsa-miR-6880-3p, hsa-miR-302d-3p, hsa-miR-6763-5p, hsa-miR-25-3p, hsa-miR-372-3p, hsa-miR-122-5p,
hsa-miR-6870-5p, hsa-miR-8485, hsa-miR-548ah-5p, hsa-miR-3609, hsa-miR-3179, hsa-miR-450b-5p, hsa-miR-3665, hsa-miR-625-5p, hsa-miR-142-5p, hsa-miR-186-3p, hsa-miR-10a-5p, hsa-miR-520h, hsa-miR-6778-3p, hsa-miR-766-5p, hsa-miR-3919, hsa-miR-335-5p, hsa-miR-298, hsa-miR-608, hsa-miR-466, hsa-miR-1275, hsa-miR-6825-5p, hsa-miR-6806-3p, hsa-miR-6716-5p, hsa-miR-6745, hsa-miR-6803-3p

microRNA set: transcription initiation at RNA polymerase I promoter (GO:0006361)
